GO Molecular Function Annotations 2025
Organism: Homo sapiens
Source: Harmonizome
curated annotations of genes with molecular functions

STYX, STYXL1 (pseudophosphatase activity)
KAT14, LDB2, RIPK2, TLN1 (LIM domain binding; Interacting selectively and non-covalently with a LIM domain (for Lin-11 Isl-1 Mec-3) of a protein, a domain with seven conserved cysteine residues and a histidine, that binds two zinc ions and acts as an interface for protein-protein interactions. (Gene Ontology, GO_0030274))
AURKAIP1 (GAF domain binding; Interacting selectively and non-covalently with the GAF domain of a protein. (Gene Ontology, GO_0036004))
DPF2, KDM4A, TAF1, THAP7, TP53BP1, TTLL12 (histone H4 reader activity)
SRSF3, ZFP36 (protein-RNA sequence-specific adaptor activity)
TREH (alpha,alpha-trehalase activity; Catalysis of the reaction: alpha,alpha-trehalose + H2O = 2 D-glucose. (Gene Ontology, GO_0004555))
NR0B1 (DNA hairpin binding; Interacting selectively and non-covalently with DNA containing a hairpin. A hairpin structure forms when a DNA strand folds back on itself and intrachain base pairing occurs between inverted repeat sequences. (Gene Ontology, GO_0032448))
RLIG1, RTCB (RNA ligase activity; Catalysis of the formation of a phosphodiester bond between a hydroxyl group at the end of one RNA chain and the 5'-phosphate group at the end of another. (Gene Ontology, GO_0008452))
TKFC (triokinase activity; Catalysis of the reaction: D-glyceraldehyde + ATP = D-glyceraldehyde 3-phosphate + ADP + 2 H(+). (Gene Ontology, GO_0050354))
FURIN, NGFR, NTRK1, PCSK6, SORT1 (nerve growth factor binding; Interacting selectively and non-covalently with nerve growth factor (NGF). (Gene Ontology, GO_0048406))
CASP10, CASP8, FADD (death effector domain binding; Interacting selectively and non-covalently with a DED domain (death effector domain) of a protein, a homotypic protein interaction module composed of a bundle of six alpha-helices that is related in structure to the death domain (DD). (Gene Ontology, GO_0035877))
PNLIPRP2 (galactolipase activity; Catalysis of the reaction: 1,2-diacyl-3-beta-D-galactosyl-sn-glycerol + 2 H2O = 3-beta-D-galactosyl-sn-glycerol + 2 carboxylates. (Gene Ontology, GO_0047714))
APTX (single-strand break-containing DNA binding)
LSM10, LSM11, SNRPD3 (U7 snRNA binding; Interacting selectively and non-covalently with the U7 small nuclear RNA (U7 snRNA). (Gene Ontology, GO_0071209))
CD8A, KLRC1, KLRC2, KLRD1, TAPBP, TAPBPL (MHC class I protein complex binding; Interacting selectively and non-covalently with the class I major histocompatibility complex. (Gene Ontology, GO_0023024))
CTCF, CTCFL, REPIN1, ZFX, ZNF276 (chromatin insulator sequence binding; Interacting selectively and non-covalently and stoichiometrically with a chromatin insulator sequence, a DNA sequence that prevents enhancer-mediated activation or repression of transcription. (Gene Ontology, GO_0043035))
MSH2, MSH3, PCNA, PMS2, XPC (DNA insertion or deletion binding; Interacting selectively and non-covalently with double-stranded DNA containing insertions or deletions. (Gene Ontology, GO_0032135))
PRUNE1 (exopolyphosphatase activity)
PRKD2, SIRT1 (HLH domain binding; Interacting selectively and non-covalently with Helix Loop Helix, a domain of 40-50 residues that occurs in specific DNA-binding proteins that act as transcription factors. The domain is formed of two amphipathic helices joined by a variable length linker region that can form a loop and it mediates protein dimerization. (Gene Ontology, GO_0043398))
APP, INSR (PTB domain binding; Interacting selectively and non-covalently with a phosphotyrosine-binding (PTB) domain of a protein. (Gene Ontology, GO_0051425))
GEMIN5, PRPF31, SNU13 (U4atac snRNA binding)
CHIT1 (endochitinase activity; Catalysis of the hydrolysis of nonterminal (1->4)-beta linkages of N-acetyl-D-glucosamine (GlcNAc) polymers of chitin and chitodextrins. Typically, endochitinases cleave randomly within the chitin chain. (Gene Ontology, GO_0008843))
LIG4, LRIG1, LRIG3 (DNA ligase activity; Catalysis of the formation of a phosphodiester bond between the 3'-hydroxyl group at the end of one DNA chain and the 5'-phosphate group at the end of another. This reaction requires an energy source such as ATP or NAD+. (Gene Ontology, GO_0003909))
POT1 (G-rich single-stranded DNA binding)
SART3 (U6atac snRNA binding; Interacting selectively and non-covalently with the U6atac small nuclear RNA (U6atac snRNA). (Gene Ontology, GO_0030624))
ESRRG, NR0B1, PPARGC1B, ZNF653 (AF-2 domain binding; Interacting selectively and non-covalently with the AF-2 domain of a protein, a highly conserved ligand-dependent transactivation domain which is essential for receptor-mediated transcriptional activation. (Gene Ontology, GO_0050682))
MSH2, MSH3, MSH6 (single guanine insertion binding; Interacting selectively and non-covalently with double-stranded DNA containing a single guanine insertion or a deletion that results in an unpaired guanine. (Gene Ontology, GO_0032142))
HMGA2 (MH1 domain binding; Interacting selectively and non-covalently with the MH1 (MAD homology 1) domain of a protein. The MH1 domain is found at the amino terminus of MAD related proteins such as Smads and can mediate DNA binding in some proteins. Smads also use the MH1 domain to interact with some transcription factors. (Gene Ontology, GO_0035501))
RPS3 (oxidized pyrimidine DNA binding)
APTX, MSH2, MSH3, MSH6, MUTYH, TDG (mismatched DNA binding; Interacting selectively and non-covalently with double-stranded DNA containing one or more mismatches. (Gene Ontology, GO_0030983))
